Organism: Homo sapiens
Source: Rat Genome Database disease ontology annotations
Evidence codes: IAGP association of genotype and phenotype

Genes annotated directly (1):
- IMPG1 (interphotoreceptor matrix proteoglycan 1): IAGP from ClinVar; IAGP from OMIM; IAGP from ClinVar PMID:23993198; 2 more

Disease: Vitelliform Macular Dystrophy 4
A disease characterized by late-onset moderate visual impairment, small satellite drusen-like lesions in the foveal area, preservation of retinal pigment epithelium (RPE) reflectivity, deposits above the RPE between the ellipsoid and outer segment interdigitation lines on spectral-domain optical coherence tomography (SD-OCT), and normal or borderline results on electrooculography (EOG). (OMIM)
Identifier: DOID:9008898
Synonyms: VMD4
Parent terms: is a vitelliform macular dystrophy
